Organism: Homo sapiens
Source: Enrichr library DisGeNET
Set type: genes associated with a disease
Resource: https://www.disgenet.org

Genes (52):
- AHI1 (Abelson helper integration site 1)
- ALX4 (ALX homeobox 4)
- ARL13B (ARF like GTPase 13B)
- ARMC9 (armadillo repeat containing 9)
- ATR (ATR checkpoint kinase)
- B9D1 (B9 domain containing 1)
- CC2D2A (coiled-coil and C2 domain containing 2A)
- CENPF (centromere protein F)
- CEP104 (centrosomal protein 104)
- CEP120 (centrosomal protein 120)
- CEP290 (centrosomal protein 290)
- CEP41 (centrosomal protein 41)
- CPLANE1 (ciliogenesis and planar polarity effector complex subunit 1)
- CSPP1 (centrosome and spindle pole associated protein 1)
- DAG1 (dystroglycan 1)
- DPH1 (diphthamide biosynthesis 1)
- EPG5 (ectopic P-granules 5 autophagy tethering factor)
- EXOSC8 (exosome component 8)
- FOXC1 (forkhead box C1)
- FRMD4A (FERM domain containing 4A)
- GPC3 (glypican 3)
- GPC4 (glypican 4)
- HYLS1 (HYLS1 centriolar and ciliogenesis associated)
- INPP5E (inositol polyphosphate-5-phosphatase E)
- KATNIP (katanin interacting protein)
- KIAA0586 (KIAA0586)
- LAMA1 (laminin subunit alpha 1)
- MKS1 (MKS transition zone complex subunit 1)
- MPL (MPL proto-oncogene, thrombopoietin receptor)
- NPHP1 (nephrocystin 1)
- OFD1 (OFD1 centriole and centriolar satellite protein)
- PIBF1 (progesterone immunomodulatory binding factor 1)
- PSAT1 (phosphoserine aminotransferase 1)
- RBM10 (RNA binding motif protein 10)
- RERE (arginine-glutamic acid dipeptide repeats)
- RPE65 (retinoid isomerohydrolase RPE65)
- RPGRIP1L (RPGRIP1 like)
- SLC25A19 (solute carrier family 25 member 19)
- SPECC1L (sperm antigen with calponin homology and coiled-coil domains 1 like)
- SRD5A3 (steroid 5 alpha-reductase 3)
- TBCK (TBC1 domain containing kinase)
- TCTN1 (tectonic family member 1)
- TCTN2 (tectonic family member 2)
- TMCO1 (transmembrane and coiled-coil domains 1)
- TMEM138 (transmembrane protein 138)
- TMEM216 (transmembrane protein 216)
- TMEM231 (transmembrane protein 231)
- TMEM237 (transmembrane protein 237)
- TMEM67 (transmembrane protein 67)
- TSEN34 (tRNA splicing endonuclease subunit 34)
- TUBA1A (tubulin alpha 1a)
- ZNF423 (zinc finger protein 423)

Set: Cerebellar vermis hypoplasia
